Organism: Homo sapiens
Source: Gene Ontology annotations
Aspect: biological process
Evidence codes: IBA biological aspect of ancestor; IEA electronic annotation; IMP mutant phenotype

Genes annotated directly (1):
- UBLCP1 (ubiquitin like domain containing CTD phosphatase 1): involved in, IMP PMID:28539385; IEA; IBA

GO term: regulation of proteasome assembly
Any process that modulates the rate, frequency, or extent of the aggregation, arrangement and bonding together of a mature, active proteasome complex.
Identifier: GO:0090364
Parent terms: is a regulation of protein-containing complex assembly
Regulates: regulates proteasome assembly
